Organism: Nakaseomyces glabratus CBS 138
Source: Gene Ontology annotations
Aspect: cellular component
Evidence codes: IEA electronic annotation

Genes annotated directly (2):
- CAGL0F00495g: located in, IEA
- ACT1 (actin): located in, IEA

Further genes annotated to more specific terms (9):
- ERG11 (sterol 14-demethylase)
- CAGL0K12760g
- CAGL0J03674g
- CAGL0E03201g
- CAGL0I09812g
- CAGL0I00418g
- KAR2 (Hsp70 family ATPase KAR2)
- CWH43 (Cwh43p)
- CAGL0M10571g

GO term: perinuclear region of cytoplasm
Cytoplasm situated near, or occurring around, the nucleus.
Identifier: GO:0048471
Parent terms: is a cellular anatomical structure; part of cytoplasm
Child terms with annotated genes: perinuclear endoplasmic reticulum (9)
